Organism: Caenorhabditis elegans
Source: WormBase anatomy annotations

Genes expressed here (2):
- egl-18 (Putative transcription factor egl-18): WBPaper00004833
- elt-6 (Transcription factor elt-6): WBPaper00004833

Structure: MSpppapa
embryonic cell
Identifier: WBbt:0006497
Parent terms: is a apoptotic cell; is a embryonic cell
